Organism: Mus musculus (genes given as human orthologs)
Source: ChEA3, ENCODE ChIP-seq library
Content: genes bound by the factor in one ENCODE ChIP-seq experiment

Putative targets (3301):
ZFYVE1, PSAT1, FAM53B, TRMT10B, KDSR, RBM6, TNK2, CCT8, RAD51B, RPL7A, H3C6, STX17, ATP4A, B3GNT3, VPS33B, YBX3, HMBS, RRS1, RCC1L, RAD23A, PDPK1, CDCA4, DDX56, DIDO1, SLC25A1,
CYB5B, SMIM7, RACK1, ZFHX4, COPS8, SLC9A1, TENT2, ROGDI, MAPRE1, RCHY1, COA6, LGALS3BP, MC1R, WBP4, DOHH, DNAJB6, SNORA2C, N4BP2L2, CISH, PPP1CB, H1-3, ITPKC, HES1, R3HDM4, CMAS,
NEAT1, RRP8, HEMGN, TRIM28, JOSD2, SNORD11, SOS1, LMAN2, LCMT2, ETS2, TCTN1, EED, GGA1, UCKL1, SRSF4, PLEKHA4, COPS9, PTP4A2, NOCT, PRPF4, UGCG, SLC23A3, PHF13, ERGIC2, ADGRE5,
CINP, ANKRD61, CHIC2, ADAMTS6, SART1, H4C1, ORC2, CFAP20, MED26, ECI2, ZC3H10, NAA15, RIPOR1, KPNA6, CRYZL1, SMPD1, NSMCE1, LRCH3, HSP90AA1, DET1, ENTPD8, EBNA1BP2, MROH1, HYCC2, YIPF3,
CCDC107, NCOA4, DUS3L, AAK1, TBC1D17, IFI27L1, CNEP1R1, DDIT3, CEP152, PLXNC1, PHYHD1, GARIN5A, FBXO33, KLHL15, RELA, TGDS, BRD7, H3C4, ACOD1, MAN1B1, CCT6B, USP14, CSF2RBP1, RAB40C, FRS2,
HNRNPM, IFNGR2, ARNT, PUM1, MIR212, MYBL1, EIF6, CROCC, ABL1, ARF6, ERO1A, ADCK5, CDK5RAP3, CLASP1, XYLB, CSF2RB, DHX37, SELENOI, FLYWCH1, SFT2D1, CETN2, RCOR1, ADRM1, CSNK2B, SNAP29,
CAMTA1, TMED7, SNX27, GOLPH3L, BHLHA15, GCLM, DENND6B, H2BC12, GFAP, SAP30, KGD4, XKR6, PGK1, XPO5, MS4A2, RDM1, MED6, GPD1, AKT1, DEK, NAPA, MLH1, APBB1IP, LRRIQ3, SLC51A,
PPIP5K2, KLF13, BCL2L13, IL6, PHF5A, YWHAZ, EML3, TMEM101, KIF24, FBXW4, LMAN1, TTI2, PTMA, SPA17, MSH6, TRPV2, MIR142, DPH6, CYB561D1, CIAO2B, ANXA7, CRYGD, H1-8, ZBTB46, ANKRD27,
RAD54B, MKLN1, MVK, RBM3, INO80C, ACTR1A, DNAJC30, GAS5, ATAD5, H2BC3, CREB1, PRKAR1A, ARMC6, STOM, NEDD1, HAVCR2, SPI1, FAM3A, GABARAPL1, PPP1R8, ZC3HC1, MFSD11, TPRKB, OSCAR, APPL1,
GIN1, LRRC57, SCARNA13, MIR200C, PSTK, NDUFB5, PPBP, KNTC1, ARFGEF2, DECR1, ZDHHC13, TLCD4, DYNLT2B, ACSL4, SAMD14, SF3B1, SLX9, KLHL20, USP47, PDE6H, FIBP, IRF4, PJA2, NUP85, MTRF1,
MPP2, FBXO11, PEF1, PDZD8, SNX19, DHDH, SNORD88A, CBX5, M6PR, MRPL41, TRAM1, LTA4H, CCDC157, IL33R, COMMD9, TRIM58, COG8, ITGB3, PTTG1IP, YKT6, TBCA, TUBD1, MLST8, CRYGA, RC3H1,
DENND6A, SH3BP1, IKZF1, ARMC1, RFC1, PMM2, MICOS10, NXPE4, NSDHL, RBBP4, DQX1, GARIN1A, PYCR2, GPANK1, KLRG1, PARS2, CBX3, RCN3, R3HDM1, AFF3, FBXW5, PPP1R3F, CCNE1, PARL, MIMS2,
CLEC4D, PSEN2, STAR, SERINC3, ADRB2, ZZZ3, MTA3, ZWINT, NXPE3, ARHGEF25, NSMAF, SIRT2, NDFIP1, RALB, CIC, PCMT1, LDLR, TIPIN, IFITM2, POLG, TAMM41, GUCA2A, PPP6R1, TTK, HIVEP1,
ME2, TCF25, KIN, PPP1R37, SF3A1, SCRT1, STAM, FXR2, OASL, AS3MT, PNPO, FKBP8, RRP15, CCNF, GPR155, EIF5A, MIR141, MAP3K7, P2RX4, IZUMO1, ARFIP1, YJU2, VRK3, NIPSNAP2, ATL3,
ITPRID2, SCARB1, XRN2, STK11, COPS2, URM1, MMAB, RECQL, ALG11, FN3K, WWP2, ZBTB1, EIF4H, PLEKHG2, AKT2, LARP1B, SLIRP, UPF3B, MTFR2, SLC26A1, RPL10, ABHD15, DBP, KLHDC3, DDX42,
GNPTAB, ABCC4, ABCE1, ORMDL3, ELP5, TPX2, STAG1, DTD1, TAF1D, SLC25A11, PSMC6, RNF111, EIF4E, PRR15L, DUSP2, EXOSC5, CD200R1, PEX19, HMGXB4, CISD3, NANP, GOLT1B, E2F1, ANO3, CARD14,
ARMC9, MIR486-1, DTL, NFS1, DAGLB, ATG2A, MSRB1, BCL2, CREBL2, COASY, AP5S1, SNORD72, UBXN2A, PSMD8, SARAF, LARS2, CDCA3, CRYBA4, MARK2, CDC42EP5, TNFRSF14, SMARCC2, IRF9, MAPK14, DIMT1,
TOX4, NUP35, UTP6, PMS2, VPREB1, SLC19A2, BST2, RNASEK, RNF139, SLC25A42, CCDC137, NDUFB9, CCT3, SNHG7, STK40, APOA1, LIMD1, CHMP5, DGUOK, TMEM222, RHEB, HAT1, BRCA2, UROD, RNF19B,
XPO7, STMN1, PTRHD1, TAX1BP1, ELAVL1, COMTD1, ATP6V1F, NPM1, STX1A, BCL7A, HDAC6, CNOT3, COX7C, ORC5, HSPA13, RASAL1, TPGS1, MALSU1, SEPTIN2, CHD8, RPP38, PEX3, SREK1IP1, CENPT, CD248,
CLCC1, HMGB2, H2BC11, SENP1, NCAPH2, SLC17A4, GMEB2, TERF1, GET3, ITGB7, TREML2, AKNAD1, COPS4, WDR93, DLGAP5, DBT, SCYL1, SHARPIN, NUTF2, SLC25A38, PPP4R3A, ABCB6, CHCHD5, GFI1B, RASGRP2,
PF4, TXNIP, HIPK2, MRI1, GPR146, NDUFC1, TJP1, PSKH1, ALPK3, OBI1, HELQ, RRM1, AK8, CDKN2C, AMPH, H2BP2, ICAM2, STIM1, SLC25A28, FAIM, PIK3R1, RAD50, SPOPL, BAAT, SNRNP25,
GNPNAT1, CEP57, CLEC4E, B2M, PLPP5, PSMF1, ZWILCH, DCAF11, BAG1, INTS5, OPTN, KCTD14, TESPA1, PPP6R2, ADAM21, BTNL10P, ARF4, ZMYND12, CETN3, GATAD2B, MNS1, RCSD1, MYO1G, ABCB9, C2CD4A,
CIAO2A, E4F1, AVL9, AMD1P2, ADM2, MRPL22, PGAM1, MSL1, VPS26C, COQ10B, APLF, SF3B5, SPTY2D1, STAU1, MCM7, PTPRVP, CHD9, RAMAC, POP4, WIPI1, BID, SPINK4, ZCCHC2, MED18, RPL3,
LMBR1, SLC33A1, LETM2, EXOSC6, XRCC4, UBE2V2, GNB1, SSU72, DHRS1, CHEK2, MAP1S, MAN2A2, TMOD1, CACTIN, DGAT1, ADORA3, STAT5B, CFAP36, HECW1, ACIN1, DENND10, SEMA6C, SLC2A3, ATP6V0C, UQCRH,
NKIRAS2, SRSF10, ST3GAL4, CTDSPL2, WDR83, TUBA4A, DHX35, PFKFB4, CLEC10A, SLC7A1, EYA1, PRC1, UBXN2B, TPP1, AKIRIN1, FGD4, ESPN, LENG8, CST7, MYL12A, USP15, SEC14L1, DDB2, NAGA, LSM6,
PEX11B, DDX28, RAB1A, VPS72, CCNT1, TRDMT1, MIR9-2, OAF, RNF167, RTN3, ZBTB18, MEA1, SPIRE2, PRDM10, PKD1L2, CMPK1, PABPC1, IBA57, TANGO2, VKORC1L1, QTRT2, NDST2, AFTPH, FTO, SLC17A5,
SEMA4B, TSPOAP1, HDAC4, TMEM190, DOK2, MPZL3, SLC34A3, SNORD57, PES1, GYPC, PIAS3, SNRNP40, ABHD16A, TMEM65, GOLPH3, EP400, TBC1D31, CNBD2, RIC8B, SGF29, USP29, ANG, SCGB1C1, DKC1, ATP5IF1,
STX4, ZSWIM2, MRPS28, KLF1, RRAS, ADD3, SLC4A1, UCK1, SNHG10, OSGEP, CMTM6, MRPS18B, NEMP1, STRADB, CBFB, ARV1, CAPN3, PKHD1L1, C1QTNF12, DNAJA1, ETNK1, RBBP7, MSH3, ZFP91, KCTD5,
PRRC2A, SNX22, BBX, ZNF512B, ATP1A1, ZBTB11, P4HTM, MIS12, METAP2, MBD2, PML, SREBF2, NR3C1, TRIM56, CCR2, RNASE4, IFNAR2, CS, LRRC39, CMC1, NDUFC2, MUS81, DOCK9, GLRX5, PPP1R14B,
AHCTF1, INTS6L, TM6SF2, FADD, CLCN3, ADAT3, NPC2, TOP3A, WDR74, NMT1, SRSF2, TCEA1, RBP2, VARS1, TUT4, DEF6, HYPK, MRPL47, CCL25, ADD1, PRR14L, CALM2, EFTUD2, KHDRBS1, MFGE8,
PABIR1, ST7, GDPD1, BZW1, ZBTB24, DHX8, PCYT2, EIF5B, COMMD5, PIKFYVE, PCM1, LAMC1, ANKRD12, TCF3, NKTR, PTER, GNAT2, CRBN, UBLCP1, NFKBIL1, SLC25A19, ZMPSTE24, MSTO1, EPG5, NONO,
SIRT6, LENG1, SERPINI1, NT5C, TEFM, MAP1LC3B, ARMC5, MRPS12, TMEM135, RABEP2, MARK4, CEP89, SNORD17, DUS2, AMFR, FAM76B, GPX1, EXOSC1, FECH, SELE, CHD2, PAXBP1, DHX30, CDK15, PDIA3,
FLOT1, ATL2, TOP2B, YPEL3, FEN1, HMGCR, EHBP1L1, PALB2, DDX19A, PPP2R1A, MVD, SURF6, MORN1, COX20, PANK4, NAALADL1, PCNP, PMM1, SPRTN, SLC46A3, LRRFIP2, APLP2, CHCHD7, COPS6, OSBPL11,
RNFT1, BOLA2, MIR451A, B4GALT3, BAG4, ANKRD36, TTC33, PRRC1, ADGRG1, ABHD8, SNORA62, COX8A, NICN1, MPP1, S1PR2, SETD5, CRK, MIER3, NKAPL, FGF2, ZCCHC17, RFESD, AEN, DAAM1, CTBP1,
SMAD5, SNORD88C, PSD, DENND1A, NEU3, ARHGAP12, AP4M1, DSN1, RCAN1, EZR, ENKUR, IVNS1ABP, PPM1G, SPIN1, SH3GLB1, RRM2, PADI4, GFPT1, LYSMD1, DHX9, RPL41, SIK3, ELOA, UBE2L3, PTGDR2,
PRP4K, CROT, ABT1, TIMM22, PDIA2, DNAJC25, SNORA16A, SYNJ1, VRK2, RPS27, B3GALNT2, FAM227A, CPSF6, RBBP6, NAP1L4, PRELID3B, TRMT10A, EXOC8, TNFAIP2, SLC26A11, SETD2, ACTR5, PPM1A, NUDT18, CCDC88B,
NDUFS2, TBCD, CIAO1, SACM1L, TMX4, MLEC, SLC30A2, WSB1, MAGEB3, ARHGAP15, PRPF31, NRM, JAK1, UBXN8, H4C6, GLRX2, ASB6, PDAP1, HNRNPUL2, RBM39, TMED1, TMEM95, B3GALT2, RGS11, CBL,
PHOSPHO2, KCTD20, MED22, NT5DC1, NDUFS3, JAK2, SLMAP, ROM1, MICALL2, DNAAF19, PKD2L2, CHCHD2, UBQLN1, NEURL3, MCEE, HPDL, RNF187, CDIPT, SYNJ2BP, ARL4A, DROSHA, MRPL30, RPL8, MRPL2, PCBP1,
PAK6, KDM3A, RARS1, PDHB, LYPLA2, H4C2, TMEM62, H2AC6, CCDC12, ENKD1, HMGN1, UBR2, DBN1, KCTD11, LONP2, FANCE, UBQLN4, POLR1A, WRN, SMARCD2, LRRC25, AP1M1, MAP3K10, MFF, XKR9,
CFLAR, PRKG1, NUP88, KIF2C, ASGR1, CR1L, IMMT, THAP6, GMPS, SPON2, GRSF1, AGGF1, DDX39A, ABHD5, SHCBP1L, PRADC1, SAP30BP, NPEPL1, SACK1D, SARS2, TTC39A, RBM43, DNPEP, UFSP2, RBX1,
VPS37B, DHFR, MRPL51, RNF149, EIF3B, SMYD1, TTC14, PUS1, SYNGR1, CEP70, TNKS, FDXR, UBE2L6, DMAP1, MGRN1, STOML2, SCAF1, SMIM11, RGS18, GLCCI1, HNRNPA2B1, COX15, VAMP4, MED13, PTGIR,
POC5, CTNNB1, ZFP1, DYM, NUMBL, COG7, NFATC2IP, LAPTM5, NUCB1, MAP2K2, MUTYH, PARP16, DHX57, CBY1, GOT1, ABHD4, ARRB1, ZKSCAN1, PPP2R2D, KAT6A, ANXA2, TXNDC5, ZRSR2P1, ITGA4, F2RL2,
NFKB1, TECPR1, GRK6, FURIN, NAA38, ABI2, TMEM63B, COQ10A, FBXL8, LYSMD3, NINJ1, SLC25A12, RBM5, LCMT1, PROSER1, WRAP53, CENPH, MRPS25, PCBP2, TRAP1, TCP11L2, RNF145, TFRC, LONRF1, TRADD,
FPGT, LY6G6F, UTRN, SBNO2, MTTP, PCYOX1, CCNG2, FERMT3, KLF10, CMTR1, TMEM150A, NUDT2, CCDC43, PIGQ, IKBKG, TMEM182, STK17B, RPF1, EIF3D, TTLL4, ACSS1, SDF2L1, RO60, ALG3, BRIP1,
SMIM8, PI4K2B, DNAJB9, UBE2Z, AMDHD2, SLC38A5, ZNHIT2, SNORD70, TRRAP, IRF2, NTN3, FAM53A, BLM, VPS4B, EID3, RNPS1, MED17, IVD, GRHL1, ALDH4A1, HSCB, NPL, NQO1, TMEM186, DNAJC19,
HRH2, TMEM127, SNX21, TAF7, RAB3GAP2, RC3H2, DAD1, DNM3OS, TBL3, ARIH1, U2SURP, TBC1D10B, ZC3H18, PIM1, POR, DYNLL1, ICMT, QPCTL, GNAS-AS1, TRIM23, KCTD9, GMPPB, MBTPS2, ERGIC3, TTC13,
TGFB1, MPZL2, UBE3A, UQCRC2, POLR3E, CEP95, ARL9, CLCA2, HACL2, RAB14, PRDX6, SENP8, TFPT, ARID4B, LYL1, SUOX, HES7, RRP9, PPOX, MRPS31, CTSE, NDUFAB1, EPOR, SRSF1, MIR99B,
EPM2AIP1, SURF1, MAFK, GTF2E2, RGS13, ATPAF2, TADA3, USP48, RAP1A, GP1BA, SNRPD3, MRPS5, MIPOL1, MATN1, ZFTRAF1, FRRS1, MRPS9, POLH, EMC3, PRELID1, FANCA, NOC3L, DCAF10, EPS15, ARSA,
CAPN1, CDK8, ATP6V0E1, TFE3, SPAG7, DCUN1D3, SNAP23, AGO2, TTLL12, RNF186, STK25, CDT1, TRIM15, SNORA70, PFKL, SPHK1, COX5B, ACAA2, HEATR5A, ANAPC4, CAT, CCS, GJC2, COA5, SCRIB,
PUS7L, RPS10, CERS2, ATAT1, PYCARD, RPAIN, ZG16, POU4F1, NUDT4, ZKSCAN3, USP5, ATP5F1C, EHF, NDUFS1, CLPTM1, JPT2, CLDN12, SLC12A6, AP2A1, ERLN, NOP53, GID4, RANBP6, TBCB, CCR8,
PLEKHA2, JOSD1, SMC1A, ABHD12, KCMF1, LDLRAP1, DDOST, TRMT1L, CDK20, GAMT, SIKE1, UOX, DLX1, ZFAND5, CIMAP1A, STRADA, ARL8B, CCDC142, KLHDC1, DOCK6, RABGGTB, ATP5PO, GPAT4, MPHOSPH6, TTC1,
FPGS, GTF2F2, TSEN34, KARS1, DTNBP1, NDUFA3, CIDEA, LMNA, PPP1R10, TRIM10, PLEKHO2, DEPDC1, MMP27, ANKFY1, KMT5C, NOMO1, TFAP4, ANGPT2, RPS17, GSR, HOOK3, ST3GAL5, SETD6, CFL1, SOWAHA,
PITPNC1, WASL, PLPP7, MYBPC3, SFXN3, GOLGA5, PBRM1, USP28, LIN7B, MRPL36, SLC25A3, LGMN, JADE1, PTPN12, FES, PNN, CRAT, GADD45G, GCC1, YY1, TOLLIP, ALG13, DERL2, TAF6L, SRSF9,
CCDC51, UFSP1, SPG7, VAMP2, TPI1, DCK, HDGF, LLGL1, AFF1, PPCDC, DDX23, PRDM11, CTU2, CLUH, NCAPD2, UCHL5, CRISP2, DNAJB11, SNORD65, HSPA1A, GNA13, ARL2, CAB39L, LPXN, SNORD12,
GINS1, MEPCE, BIN3, GNG7, CAPZA2, LYRM7, GIPR, AAGAB, RAB4B, ST7L, BUD31, SIN3A, SP7, DENND4A, SCRN3, PLXDC1, ALDH3A2, P4HB, PLA2G1B, FAM216A, TCTA, MIR132, ARL6IP1, SNORD52, ATP2B4,
PPP1R12C, TERF2IP, AKAP8L, RAB2B, TMEM169, BLTP3A, TPD52L2, MITD1, H2AC11, SCAF8, HERPUD1, CDKAL1, TMEM9, TSPAN14, GNL3, H4C9, H2AC7, OTUD6B, BRAT1, H4C11, CCDC47, RPS28, MRPL43, SGK3, WDR36,
HNRNPC, HSPA9, GATA1, SHMT1, FKBP2, TNFRSF13C, ALG9, POLR3G, MARCHF6, TRAF7, CRLF3, CCND2, SCAMP4, TTC9C, BAP1, RINT1, ERN1, INAFM1, PIGP, MT1A, SLC6A9, UBP1, PRG3, CD44, MAP2K7,
BAK1, CLYBL, AQP3, BDP1, PLEKHJ1, SLC20A2, ACTN3, AEBP2, ING4, PLEKHG5, SLC10A7, CTU1, TMEM278, ZC3H12A, NQO2, UNC13D, DISC1, ARRDC2, TBC1D22B, POLE, AKAP8, SNORA44, HLTF, ZFYVE27, MKI67,
TMEM170B, LRPAP1, RREB1, ITSN1, RPS26, PICALM, SNORD35A, NLK, RPS5, TAF13, SNTB2, FAR1, MUC13, RAD17, NME4, MSMO1, H1-5, NOVA1, UPK3B, SMARCC1, PTGER4, P2RX1, PNO1, SOAT2, TBC1D15,
RALA, ITM2B, YEATS4, DEGS1, RAB11FIP3, ST8SIA4, HAGH, BUD23, SHKBP1, NSMCE3, SPG21, GSE1, GTPBP1, HIF1A, GMNN, XBP1, DDX1, FBXO5, HERC1, STARD4, ARAP3, TEC, NOP10, UGGT1, TMEM144,
SNHG9, APEX1, CD47, TMEM86B, VPS28, PSMC5, NELFA, RAG2, S100PBP, LACTB2, PPID, FIZ1, PRR14, TOMM40L, DYNLT2, RNF144B, NSMCE4A, BAMBI, PLEKHG3, LSM1, CLTC, CKS2, PCIF1, G2E3, SPTB,
FIS1, SLC39A8, CCR3, REEP5, CLRN2, TTPAL, SAPCD1, MCM5, RNASEH2A, DDX19B, CCDC89, FYB1, HMG20B, CASP2, H1-4, CLIC4, PXMP4, PEG3, MRPS18C, REPS2, ASXL2, PTCD2, SEC61G, KXD1, MAT2B,
ANTKMT, SNORD49A, SCFD1, MDC1, RTEL1, RPL3L, NT5C3A, TMPO, RAB11A, NAGK, COMMD1, PTDSS1, GIT2, DCP1B, DDB1, DNAJC8, POLR3K, DR1, CXXC1, KLHL22, NACAD, AIRN, HECTD1, PAQR6, LYRM1,
MBD6, SNORD61, CCDC9, TEF, LMO2, KMT2E, MOSPD1, RRAD, CCT2, POLR2C, TFR2, GGPS1, POLN, MPND, HECTD3, DTD2, KLHL12, BLOC1S4, GON4L, ASPM, LRRC41, AHCYL2, RPL7L1, SCRN2, HSPE1,
ETNK2, XPC, LIPT2, NASP, PRTG, LMF2, TBCCD1, ZDHHC24, PANK2, LGALS7, RAB8B, H2AC21, CUTC, CIZ1, APC, KCNH2, SMIM1, RNASEL, ETFDH, TNIP2, ANKRD13A, TMX3, DENND2C, TYW1, PLK4,
CPA3, MIR21, SUMF2, RAB4A, SLC25A21, KLHL26, NUCKS1, U2AF1, RAB13, TIAL1, SNORD42B, POP7, CAPZA1, HDHD2, WDR73, FAM227B, MTCH2, LAMTOR2, GNB1L, TRIB1, EMC9, PDSS1, FLI1, DDX55, CALCRL,
TRAPPC9, PGA5, SLC44A1, RPS6KA1, ZC3H6, TPP2, ADO, SPDYA, KCTD21, HBP1, DGCR8, CITED4, GCDH, KBTBD4, ARL6, ENTPD6, PFDN1, COX6A1, CTSB, TMA7, KDM6B, SLC38A10, NIPA1, TREML1, ZNF106,
ZFPM1, GDF9, ALDOA, REST, PHETA2, TMBIM6, RASL11A, MOB3C, DCTN6, SECISBP2, ZNFX1, MTFR1L, SNORD19, PRPF40B, RBM27, TMEM115, RHD, ATP7B, CDC42EP2, CPA1, FAM229B, ATAD2, RAG1, TMEM38A, MRPL24,
MLLT3, PINK1, SNORA78, ATP8A1, ABCA7, SCEL, GLO1, CEACAM18, SIVA1, CALR, ACTRT3, AHSG, CDCA7, PRELID2, ASB4, SHQ1, TXNDC12, MRPS27, SLC22A23, FAM76A, PGM2, MVB12B, CEP76, SEC61A1, GRTP1,
NMRK2, SET, YOD1, SNORD49B, COX7A1, TAF1C, CEP20, BLVRB, ALDH9A1, ZPBP2, EAPP, SELENOW, TMEM120B, ZNF292, RNF170, GDPGP1, TOM1L2, PPP2R1B, BTF3L4, MORN2, ROMO1, FBXL19, SCAMP2, ZFP62, STAT3,
WDR13, PITPNA, TACC1, PIGV, GLRX, DNAJB13, ASIC4, TMEM198, BTBD19, MOCS1, UBAP2L, NISCH, TMEM253, PSMC2, SELENOS, YPEL2, MVB12A, VAPB, FBXW11, TMEM147, BNIP2, MOB1A, FAM169A, NR4A2, PDE6D,
GRAMD1C, GALNT1, TPRA1, HERC2, LSM14B, KPTN, POLR2I, NPRL3, MEF2D, CCRL2, MCM10, ZBTB12, LYPLA1, TRIP12, NEK9, SLX1B, CABLES2, ARPC3, PSMD9, ZRANB3, RUFY3, RP9, LIN54, SEC11C, MCPH1,
TSPYL3, RCN1, HMGB1, ITGB2, TXNDC11, KIF23, TRAPPC10, TMEM150B, COLEC11, TMEM40, MPPE1, RASSF7, SDHD, FAM117B, PSRC1, EMC2, FANCI, A3GALT2, BRMS1L, AGFG2, PHF10, PQBP1, CORO2A, HDC, RGS20,
ZC3H4, ZBTB17, PHYKPL, BCL3, IFRD2, NACC1, CHCHD3, NR1I3, SMIM15, DDX24, TMPRSS9, NRAP, SNHG12, NXT1, MED4, RPP25, AASDH, RABGEF1, ELF1, NDUFB3, DAPP1, NUDT22, PIGN, EXTL2, FBXO46,
PTPA, FBXO36, B3GALT4, FHIP2A, SZT2, CNNM2, SLC61A1, WBP1, LRP10, MIR144, BAG2, PINLYP, PELO, THNSL1, MARS2, ENO1, PAPSS1, SETDB2, FERMT2, IFNL3, CAPN10, RRN3, CPQ, SPN, GNA15,
TIMM17B, APAF1, KIF15, CTDNEP1, DEDD, H2AC13, MPDU1, GNA11, SNUPN, TMEM179B, NMD3, TBK1, RPS6KA5, INKA1, NOP9, SCARNA17, SDHC, HAUS2, TAGLN2, EDEM2, ELOVL1, MYCBP, FOXH1, PATL1, IMPDH2,
ARHGEF1, H2BC8, H2BC13, METTL3, SNORA61, ATP6V0A2, TBX6, MRPL33, ABCC6, RFC2, FAM193A, IER5, ATP6V0A1, GPS2, HMBOX1, MTFR1, MAF1, TMEM217, ATAD1, ALPI, PIH1D1, PDE6A, PCYT1B, CWC27, GCFC2,
GUCD1, IFT57, AMMECR1L, MED8, PRCC, ATP5MF, TSPO2, TECPR2, NBN, NIP7, CDH24, CEP55, SLX4, CCR1, CAD, H4C16, CRB3, VWA8, SSX2IP, TMEM229A, NEIL1, PLAGL2, ELP3, CPNE7, SMARCE1,
CEP120, NAA60, PFKP, CAPNS1, DDX5, PAFAH1B2, RPL13A, PLEKHA6, UBXN11, NDEL1, DDX50, BTG2, TSNAXIP1, MINDY1, PSME3, SLC16A13, CSTF1, PGGT1B, H3C3, NUDT9, SCARNA2, RFNG, FAM13B, PTPN2, CBFA2T3,
ULK4, GMDS, RAB30, PPP1R15B, H3-3A, RANBP9, ITGA2B, FNBP1, MMP14, ORC6, TUBAL3, POLR3B, FBXO21, THTPA, RBM38, REXO2, KAT2A, STXBP2, BAZ2B, LARP1, SNORD34, BCLAF1, TKFC, FANCD2, UBR3,
HEBP1, XPO6, HADH, PRCP, TUBB4B, PSMB2, RAD21, MYPOP, SNORD69, NTMT1, EDEM3, BAZ1A, NRGN, EIF5, SP4, FANCF, RPL37, CEP83, WEE1, DEDD2, PLEKHM1, RPS20, DNAJC2, SLC25A43, GABARAP,
IL13, TLNRD1, NFE2L2, SBF1, SCYL3, MAPK8IP3, HHEX, CUEDC1, PDK1, PSMC4, THEM4, SGSH, SFXN4, IDH1, PARN, FUBP1, KHK, OSBPL8, TSLIG1, PREP, OTUD5, CRTC3, GOT1L1, SLBP, CYCS,
FNDC5, RABAC1, DYRK3, NDUFA9, COMT, DCAF1, XRCC1, LGALS8, DNAJA3, BRIX1, IL9R, DUSP28, MALAT1, EEIG1, RHAG, CREG1, SEPTIN8, PPP1R15A, RRAGA, DNAAF10, TRIM59, SNORD42A, TUBGCP3, SLC25A23, PSMB10,
UBA3, PSMD4, PSMA6, TRPT1, LIM2, CDKN1B, RDH10, XPOT, HACD1, MMD, UBE2C, CCDC102A, MZT1, MED10, RNF128, TRMT1, GABARAPL2, CKS1B, TRAPPC6B, NUDT19, LCK, STX5, IFT20, RPL28, SIAE,
EAF1, LUC7L, C8G, CFAP210, CEACAM3, UBE2O, EEF1B2, ASB1, KIF5B, TCP11L1, FAM234A, CD46, NADK2, PFKFB2, RGS9BP, TBCEL, DTWD2, RNF166, CUL9, PDCD5, NRROS, ATG4B, RAB35, PDE7A, CARMIL3,
MFSD2B, MATR3, SMIM3, CCNE2, BOLA3, TUBB1, SHMT2, RABGAP1L, SUCLA2, TTC21A, PIP4K2C, PTCD3, CDK19, CENPN, WHAMM, PRMT5, GPATCH1, USP33, P2RX3, HOOK2, ODAD3, HNRNPAB, BSG, ANAPC13, CNOT6,
ANKRA2, DONSON, KCTD13, KAT7, INF2, FYCO1, SMARCA4, GIP, UCP2, DCP1A, ABCA3, MIF4GD, TTLL11, NHLRC4, CCDC117, MAPK1, D2HGDH, CCNL2, VKORC1, IL1B, IARS2, HYCC1, WARS2, H2AC12, NDUFA6,
SHC1, LONP1, IKBIP, TMCC2, INKA2, ACYP1, PECR, STT3A, SLC7A5, BCAT2, HNRNPR, TMEM258, KDM2B, MAP2K4, USP7, MPLKIP, PIK3R6, ZBTB25, EXT2, MTSS1, NHERF4, TMEM177, IWS1, NRIP3, ETFB,
SLC44A2, PSMD3, IBTK, ZDHHC16, CDC26, TTC3, SLC25A17, ISCA1, WNK4, FBXL18, LRRN3, CTC1, MED9, C3AR1, SRSF5, COX16, SACK1E, GID8, SNORD33, TCAIM, MLLT11, PEX11A, FUNDC2, DUSP7, PRAM1,
TUT1, ARHGEF40, TREX1, LTB4R, LRWD1, ANKMY2, TOR1AIP1, RPAP1, TWNK, SOD1, THRSP, GPN3, TFG, GSDMA, TAB1, GALK2, AGFG1, PINX1, LUC7L3, GTF3C6, RPL10A, KCTD7, PACRG, BORCS5, ZBTB5,
CAMSAP2, ESPL1, MANBAL, RIOK3, ATIC, PKNOX1, CMC2, PIP5K1A, UBR5, NBEAL2, DAZAP1, TMC8, TSG101, AKR1B10, ARHGAP21, CAPN7, RSRC2, SLC3A2, SGMS1, CD55, CHPF, TXNL4B, BTNL2, PRKAG1, SIMC1,
RPGRIP1L, TRAIP, SNX32, SF3A2, SNX9, RAB22A, MAP3K2, METTL16, SNORA28, CREBRF, SNORD4A, ELAC1, TLN1, KRI1, MARS1, SMG5, TMEM160, TEN1, KCTD2, GET4, CYP4X1, PTDSS2, ACAT2, IFITM1, FHDC1,
KCNG1, RNGTT, MTF1, MIDN, GOLGA7, MAP3K14, AKT1S1, PSPC1, TKT, SNCA, LMBRD1, ITGA5, RECQL5, HEY2, FRAT2, NR1D2, EIPR1, CLIC1, MAEA, EIF4G1, ING5, VPS13A, GP5, MOB4, PPP1R14A,
RPL38, FBXL14, TSACC, UBE2W, RPP40, FBXL9P, G6PC3, NGRN, TBXAS1, CPNE3, GPR171, H2BC15, CD53, MCRS1, DTWD1, BFAR, SPNS1, AZIN1, SYVN1, MBNL1, MYNN, RPS27A, RUNX1, MOSPD3, H2AC15,
RAVER1, SUN2, KBTBD3, RAB5A, CNPPD1, KCNE3, FBXO4, DMXL1, PGLS, HDAC7, CNPY2, REEP3, ABCG4, SELPLG, ELOC, NCLN, MTHFS, EBP, RAB21, ARHGEF18, CREB3, MRPL52, ELOVL5, HNRNPA1, INTS9,
MSH5, ABHD2, SRD5A3, S1PR4, PARP1, TTLL13, GPS1, RMDN3, ESYT1, KLF11, MGAT4B, ANLN, CYB5R3, ACSL1, PIWIL4, ACAD8, COX7A2L, SREBF1, RYBP, BTBD1, SEPTIN1, MAP3K1, RRBP1, COPZ1, LYN,
MAVS, PDP2, FIBCD1, CCDC126, SLC33A2, PPP2CA, CMA1, FCGR3A, MBD1, UTP15, CIB1, LYRM4, CDC37L1, CDC42EP4, G3BP1, ATP1B2, ADCY6, PPIL4, AGPAT5, NFE2L1, RBM25, GLIPR2, RPS6KB1, FNIP1, APEH,
RUMY1, TOE1, SCNM1, AXIN1, TOMM70, PDCD4, EMC4, KEL, CENPU, STEAP3, UNC50, H3C10, ZMYND8, RPS4X, ACTN4, ICAM4, KRT13, RPL4, DPF2, NDUFB10, ACP5, PRUNE1, DNASE2B, EIF4EBP1, CSTF3,
PPP1CA, CRELD2, KLHL7, PRRC2B, EPN1, FDPS, FOXA1, JUN, PTOV1, ZDHHC12, CFAP57, PEX5, FAM168B, TMEM208, H2BC4, PKIG, PLSCR2, REC8, CHAC2, DPY19L4, SLC25A25, UBR1, ART4, CDAN1, ATMIN,
UBA7, HIPK1, METTL6, TCEAL8, SELENBP1, SORD, BCCIP, DLST, ADPGK, SMO, SURF2, HK2, GGNBP2, SEC31A, SLC12A4, KIF4A, CATSPER2, THAP4, PAK4, RETREG2, AIMP2, PCDH7, CAPN12, BZW2, SENP7,
BICD2, UROS, MTERF3, MTHFD2, SLAIN2, NUPR1, DCAF4, H3C8, TAOK3, SEC13, RNF8, MRPS23, RPL35, MID1IP1, LAMTOR1, SKIC3, FBXO28, TICAM1, H2AZ2, IQCH, SOS2, UAP1, UVSSA, HYOU1, CXXC5,
NINL, TMOD3, PXMP2, KATNBL1, THYN1, CUEDC2, DDAH2, PITHD1, TVP23B, CCDC174, OGFOD2, PRKAA1, PTGR2, DCAF12, MEF2A, NDUFA7, CNOT6L, ARSK, TNF, COL18A1, RAD1, SMG7, SH2B1, SH3BP2, MST1,
THEMIS2, WASF1, GTPBP2, GANAB, ACAP3, RMRP, BRAF, PARD6B, TFPI, CCNA2, MAPK1IP1L, INPP5K, CLN8, BCL2L15, VDAC1, PRKCSH, PIP5K1C, MYBL2, PDCD7, DBNL, ELL2, FEM1B, P2RY14, HINT1, GAS2L1,
CCDC97, ARRB2, SLC52A3, SWAP70, SP2, RNF121, SNORD83B, GRAP2, HDLBP, ZDHHC5, H1-1, SLC40A1, MRPS14, AHSA1, USP19, TM9SF3, MON1B, MGARP, ASL, SDHAF1, CLINT1, ATP13A3, BTAF1, RUFY1, ACKR1,
TTBK2, USP9X, PROCR, ABRAXAS2, COX10, FBXL4, ZFYVE26, ATF6, PRKAB1, SPAG9, PPP3CB, GSTT2, RBMXL1, EIF2AK1, FARSA, TMX1, VAMP8, MIR3064, ATP13A1, SCO2, RALY, NFE2, OSTM1, LRRN4, GALC,
NEK1, CCT7, SHCBP1, POLA2, AHCY, USP18, HSPA2, POFUT1, KCNQ1OT1, HSPA1L, DNAJB1, LAPTM4A, H3C1, SNORD45B, PFKM, ASCL5, ECT2, ARHGAP10, FGD3, ATF5, PWP2, ARPC4, MGAT1, ABCB8, DTX3,
TK2, THAP11, GGCT, WDR12, RTF1, MRPL14, MRPL17, TARS1, RABEP1, PTK6, CTSZ, TAF9, ABCC5, CHD1, GLS, CTR9, TATDN2, IPO9, PKD1L3, ALDH18A1, SWT1, SDAD1, DTYMK, HNRNPLL, PGAM2,
POLQ, SSBP3, CAB39, UBE2Q2, QSER1, SPTA1, SLC25A51, MPI, UNC119, MTF2, SASS6, DDT, NR1H2, MIGA2, USP10, CIT, CHPT1, AURKA, PLEKHM3, GRN, UBXN1, RCAN3, SCAF4, BARD1, SDHAF2,
CIRSR, MYC, RSBN1L, SRRM1, VOPP1, IGLL1, ELF5, GORASP2, PKM, SPRYD4, NECAP2, DDX46, SIPA1, LPCAT3, ALKBH1, PANK3, STIL, POGLUT1, LEPROT, PPFIA4, YES1, SNORD32A, DNAJB12, FXR1, EEF1AKMT1,
PPP1R13B, PLIN3, PAIP2, MPHOSPH8, TMEM126B, MRPL34, TLCD1, CD274, CABIN1, STIP1, EFS, SMIM5, PSMG2, FNBP4, ARTN, ACOX1, CPT1C, PRDX3, CNOT10, TRAPPC12, RAB24, IDNK, MOAP1, RNF20, REEP6,
RAI1, PRDM4, TSN, SNRPD2, SSRP1, SFPQ, MTCH1, DERL1, ACTR10, SLC16A10, DDI2, ADAT2, ALG12, PHF7, MAPK9, DYNC1I2, GGTA1P, DESI1, ZCWPW1, P2RX7, SDCBP, SPATA4, ARID3B, PKLR, PRPSAP2,
NCDN, ATF1, DIP2B, YPEL1, SNORD43, FBXO42, VEGFB, TRA2B, ARF5, ALG2, PTPN7, NEK8, H2BC6, TIRAP, PSD3, AMPD2, RPIA, FAM20B, FFAR1, NMB, NEURL1B, PRPF6, SAMD4B, ZBTB45, PPM1L,
TMEM11, PLGRKT, WDTC1, SLC35A1, BRWD3, GSK3A, AP1M2, OARD1, LPIN2, PLAG1, SERPINB9, ABI1, CYB5R1, RAD18, SYNE3, FAF2, NXPE2, DACT3, MED25, NAIF1, SMC5, MAPK6, RNPC3, RAB5C, FADS3,
SPTBN4, IQCE, NDC80, IKZF2, ADCY7, DGKZ, MIMS1, OSM, TOP2A, RNF123, ARHGDIB, PGS1, GORASP1, TRIM35, CIDEB, ICAM5, CCDC24, NEDD4, NFYA, ZMYND11, YWHAE, ORAI3, HNRNPH2, TIMCC, VIPAS39,
GMFG, TUBGCP4, TMED3, SCAND1, PDP1, DPP8, KAT8, UBE2M, ZDHHC17, DARS1, CASP9, FOXO3, PHOSPHO1, WDR37, POLR3H, TMEM168, DDX47, HSPB9, FARS2, RPL23A, ABCF3, ELOB, THRA, HELLS, DZIP3,
WDSUB1, MCUR1, DUSP16, NDUFS5, TIMM8B, SEC14L2, EIF3L, LIG1, VPS53, POLR2E, DSTN, MYLK3, NT5DC3, HPRT1, KAT14, MAP3K6, H4C3, MFSD8, MYL3, NAGLU, TALDO1, RASGRP4, SIX5, RAC2, AQP11,
XRCC6, NDUFB4, PHF20, ARHGDIG, TSEN15, RHOG, OSTC, HPS3, PCYOX1L, TBPL1, GNG13, CCDC50, TOP3B, PDZD11, SLC30A9, UBB, NDUFA1, FOXO4, POLD1, OXLD1, KCNN4, ZSCAN29, RAB26, SNORD104, CD74,
RAB5B, ACTR6, SVBP, RBM15, MPZ, UQCRQ, RRAGC, GRK5, SEC16A, SRGAP2, FAM151A, DNAJB4, VPS18, PDCD2L, RPL37A, TRAK2, ISYNA1, WBP2, ZMAT3, SUGP2, GINS4, VPS13C, ACTL9, CPOX, TMC6,
SERBP1, MRPS22, KIFC2, TPH1, GP9, GVINP1, DNLZ, NUDT15, CELF3, DUSP19, HNRNPF, GLA, BBC3, CDC6, TMEM88, NLRP6, AARS1, SPCS3, BTN1A1, BACH1, HSPD1, UBL3, HNRNPH1, CASC3, DYNC2I2,
TMEM167A, FBXO3, LBR, SNX33, CLCA1, BLOC1S5, FBL, NUCLEOLIN, RNF181, ARPC1A, CARF, TRIM8, RLN3, HTRA2, NOP58, MSI2, SHOX2, IRAK4, SLC30A10, REXO4, WDR25, TLK1, MICAL1, CANX, FANCC,
RPL39, SAPCD2, SLC43A3, FCER1A, TMEM42, ELP6, CASP6, FXN, DNAJB2, IFT46, TNFAIP8, LZTR1, CSK, TBC1D9B, CDR2, PAFAH1B3, VPS51, H4C4, EXOC7, AASDHPPT, XPNPEP1, SAP130, PMVK, ALDH16A1, INTS2,
TMEM14C, MTMR10, IPO7, FBXO8, IRGM, DDX41, STK11IP, ERV3-1, RAB18, POLR1C, TPK1, MTO1, ARID1A, S100Z, IL4, UBR4, HIC2, VPS35, EMC10, YPEL4, ISCA2, LDHA, BAHCC1, MRPL11, MYCBP2,
PLA2G15, HIF1AN, PDE4A, BTBD8, ZSCAN26, HAUS3, RPS16, HFE, IFI30, PIP5K1B, EFHD2, CLRN3, C12orf57, STRAP, ST3GAL2, MRPS17, PRKN, PPCS, HYAL2, NUP107, RNASE6, ACHE, SLC30A7, ACO2, ATP5PD,
ATG4D, POM121, RPS19, ILK, SLC1A5, PAQR7, SLC48A1, RGS1, PRR13, NUB1, GPBAR1, RAPGEF6, KRCC1, H4C12, RPS2, R3HCC1L, IQGAP1, PI4KA, RIPPLY3, DNAJC16, TMEM9B, SEC61B, RPS6KB2, GTF2B, RPRD1B,
E2F8, LPIN1, PPP6C, SNORA64, WARS1, FAHD1, RHOT2, CPT1A, MON2, CDCA2, PI4K2A, ITFG2, PGM2L1, CCDC22, ERMAP, MTMR12, LSM3, EDC3, CCDC63, ZBTB7A, RGS10, SH3GLB2, MIR339, NSUN3, AUP1,
PKN2, SUPV3L1, SBDS, BCKDHA, STRN, RPS29, FBXL15, OAZ1, MAP2K1, H3C2, ARL15, EXOSC2, N4BP2L1, CDADC1, SNX1, AGAP3, PUSL1, CD151, ID1, H2AC8, PRDX2, INTS7, ZRANB2, FBXL20, DIS3L2,
RANBP10, PI16, SNURF, GADD45A, NBAS, SLC35B3, TMUB1, PIK3CB, FOLR1, NCKAP1, CENPO, HNRNPL, RIPK2, TATDN1, EIF1B, GAN, SPIN4, POGZ, SRSF6, CCND3, NHEJ1, DDX39B, POMT2, TOR1AIP2, GNG8,
FLAD1, PIK3R2, POLI, NDRG3, TECR, TWF1, ATP5MC3, LYSET, PTTG1, FTSJ3, H4C14, RPL19, TMCO4, DPH5, POLR1F, CUL3, B9D2, RDH11, CDC40, DEPDC1B, FASTKD2, SNORD47, ZBTB39, CPSF7, ASCC2,
PTH2, TXNRD2, PCGF1, GNB3, MBOAT7, RASSF1, SAMSN1, SLC25A44, OSCP1, DSCC1, CCDC87, SDE2, WAPL, MRPL53, CHM, GTF3C3, KMT5A, S1PR1, GNAI3, DCTN2, ANP32E, RNMT, TXNDC9, TEX30, SNORD45C,
BMPR2, ALOX5, CCDC120, SPIRE1, NR1I4, TSPAN32, PPP4C, NUP62, TUBB3, UPF3A, PITRM1, DNM2, PET117, CEP350, DCPS, PNPLA7, CYB5D1, RB1CC1, LSM4, GPAM, TNFAIP1, RNU11, BORA, CRCP, PRDX1,
AKIRIN2, MEX3C, UBE2J1, MBLAC2, RCC2, GPX4, SMAP1, KBTBD7, CERCAM, AMD1, BRD8, SZRD1, TUBE1, UBE2J2, MRPL15, EVI5, DHX38, SLC25A4, MED13L, VCPIP1, SLC35B1, CDC42SE1, RNF6, INCENP, RAD52,
ENSA, RPL34, NEK7, NUDT17, PAWR, RBM33, ABCG2, EIF1, ACSS2, SLC35E2A, TRPC2, MOK, SERINC4, GYPA, SH2B3, RER1, YARS1, SNW1, HIBADH, AQP8, STX2, MDH1B, PPAN, SNORD99, TBC1D24,
USP4

Experiment (factor, cell type, genome): GATA1 G1EER4 MM9
